Organism: Mus musculus
Source: MSigDB 2026.2.Mm, Reactome pathways

Members (30):
- Ccnh (cyclin H)
- Cdk7 (cyclin dependent kinase 7)
- Ercc2 (excision repair cross-complementing rodent repair deficiency, complementation group 2)
- Ercc3 (excision repair cross-complementing rodent repair deficiency, complementation group 3)
- Gtf2h1 (general transcription factor II H, polypeptide 1)
- Gtf2h2 (general transcription factor II H, polypeptide 2)
- Gtf2h3 (general transcription factor IIH, polypeptide 3)
- Gtf2h4 (general transcription factor II H, polypeptide 4)
- Gtf2h5 (general transcription factor IIH, polypeptide 5)
- Mnat1 (menage a trois 1)
- Phf6 (PHD finger protein 6)
- Polr1a (polymerase (RNA) I polypeptide A)
- Polr1b (polymerase (RNA) I polypeptide B)
- Polr1c (polymerase (RNA) I polypeptide C)
- Polr1e (polymerase (RNA) I polypeptide E)
- Polr1f (RNA polymerase I subunit F)
- Polr1g (RNA polymerase I subunit G)
- Polr1h (RNA polymerase I subunit H)
- Polr2e (polymerase (RNA) II (DNA directed) polypeptide E)
- Polr2f (polymerase (RNA) II (DNA directed) polypeptide F)
- Polr2h (polymerase (RNA) II (DNA directed) polypeptide H)
- Polr2k (polymerase (RNA) II (DNA directed) polypeptide K)
- Polr2l (polymerase (RNA) II (DNA directed) polypeptide L)
- Rrn3 (RRN3 RNA polymerase I transcription factor homolog (yeast))
- Taf1a (TATA-box binding protein associated factor, RNA polymerase I, A)
- Taf1b (TATA-box binding protein associated factor, RNA polymerase I, B)
- Taf1c (TATA-box binding protein associated factor, RNA polymerase I, C)
- Taf1d (TATA-box binding protein associated factor, RNA polymerase I, D)
- Tbp (TATA box binding protein)
- Ubtf (upstream binding transcription factor, RNA polymerase I)

Set: REACTOME_RNA_POLYMERASE_I_PROMOTER_ESCAPE
RNA Polymerase I Promoter Escape
Exact source: R-MMU-73772
